GO term: GARP complex
Species: Macaca mulatta
Database: Gene Ontology annotations
Description: A quatrefoil tethering complex required for retrograde traffic from the early endosome back to the late Golgi and biogenesis of cytoplasmic vesicles.
Identifier: GO:0000938
Synonyms: Golgi associated retrograde protein complex; VFT tethering complex; Vps fifty three tethering complex
Parent terms: is a vesicle tethering complex; part of Golgi apparatus; part of cytoplasmic vesicle
Aspect: cellular component
Evidence codes: IBA biological aspect of ancestor; IEA electronic annotation

Genes annotated directly (5):
- EIPR1 (EARP complex and GARP complex interacting protein 1): colocalizes with, IEA
- VPS51 (VPS51 subunit of GARP complex): part of, IBA; IEA
- VPS52 (VPS52 subunit of GARP complex): part of, IEA; IBA
- VPS53 (VPS53 subunit of GARP complex): part of, IEA; IBA
- VPS54 (VPS54 subunit of GARP complex): part of, IEA; IBA
